Organism: Mus musculus
Source: Gene Ontology annotations
Aspect: biological process
Evidence codes: ISO sequence orthology

Genes annotated directly (1):
- Map3k20 (mitogen-activated protein kinase kinase kinase 20): involved in, ISO

Further genes annotated to more specific terms (7):
Dusp10, Foxm1, Foxo1, Gstp1, Pbk, Ppia, Qars1

GO term: negative regulation of stress-activated protein kinase signaling cascade
Any process that stops, prevents, or reduces the frequency, rate or extent of signaling via the stress-activated protein kinase signaling cascade.
Identifier: GO:0070303
Synonyms: down regulation of stress-activated protein kinase signaling pathway; down-regulation of stress-activated protein kinase signaling pathway; downregulation of stress-activated protein kinase signaling pathway; negative regulation of SAPK signaling pathway; negative regulation of stress-activated protein kinase signaling pathway; negative regulation of stress-activated protein kinase signalling pathway
Parent terms: is a regulation of stress-activated protein kinase signaling cascade; is a negative regulation of intracellular signal transduction
Regulates: negatively regulates stress-activated protein kinase signaling cascade
Child terms with annotated genes: negative regulation of stress-activated MAPK cascade (7)
